Organism: Homo sapiens
Source: DisGeNET, all sources
Class: Finding

Score 0.1 to 0.3 (19):
- CACNA1C (calcium voltage-gated channel subunit alpha1 C)
- DES (desmin)
- FLNC (filamin C)
- HSPB1 (heat shock protein family B (small) member 1)
- IFRD1 (interferon related developmental regulator 1)
- LMNA (lamin A/C)
- MAG (myelin associated glycoprotein)
- PRKCG (protein kinase C gamma)
- STIM1 (stromal interaction molecule 1)
- GAN (gigaxonin)
- HSPB3 (heat shock protein family B (small) member 3)
- MYOT (myotilin)
- ATP6AP2 (ATPase H+ transporting accessory protein 2)
- LDB3 (LIM domain binding 3)
- FLRT1 (fibronectin leucine rich transmembrane protein 1)
- ATL3 (atlastin GTPase 3)
- HSPB8 (heat shock protein family B (small) member 8)
- KLC2 (kinesin light chain 2)
- ADSS1 (adenylosuccinate synthase 1)

Disease: Hyporeflexia of lower limbs
UMLS: C1834696
